Organism: Homo sapiens
Source: GTRD 20.06 (part 2 of 8)
Method: at least one ChIP-seq meta-cluster of the factor in the promoter, -1000 to +100 bp from the transcription start site

Bound genes, continued:
TEX48, GATA6, RPS3A, RAB3IP, ENSG00000241990, LOC105372435, TMEM94, RN7SKP244, RPAP3, SERHL2, AC009139.2, DKC1, ARMH3, OSGEPL1, NDUFV3, SLC25A6P6, TXLNB, TACO1, ZYG11A, CNGA4, H2AC12, ENSG00000268790, ZNF578, ITGA10, TMEM218,
AL031773.1, GSC, ENSG00000259370, ENOX1, DCUN1D4, TCF24, DMTF1-AS1, SNX6, CHRND, AC138932.2, CTSA, AC034195.1, TAPBPL, HMGN2, EFNA4, DHCR7-DT, ERICH6, BTF3, HSDL1, AC010163.1, CAND2, ERLIN1, KDM1A, CUL3, ZFHX2,
ENSG00000267552, MCRIP2, LRIG1, NDC1, IL17RA, CDHR1, HSD52, PCDHB11, COMMD5, HDHD2, AC073896.4, LOC122455340, GPR85, CUEDC2, CROCCP3, EOLA1, CRHBP, SORBS1, GRAMD2B, KRABD4, RNU6-32P, SLC67A1, ATP6V1FP1, BABAM2, AP001437.1,
TUBA1A, ETV2, TTC28-AS1, NUDT22, ENSG00000230185, SRSF8CP, SETD5, CCL3-AS1, SNORD83A, LOC124900219, ENSG00000267604, SPACA3, PSMD7, TRBV8-1, TCF12, VRK2, DHX30, ENSG00000236542, FAM131B-AS2, REN, ENSG00000267191, AC009134.1, AL096869.3, CYFIP2, INTS14,
DPM3, SANBR, TRMT5, ZNF593, FAU, DCPH1, ENSG00000276189, ZNF503, EVI5L, TUSC3, ZNF704, RER1, DEPP1, LINC02971, ENPP7P8, KCNJ4, AZU1, SPEF1, UBXN11, CPXM1, RAD1, ABCA2, GATA3-AS1, ZFAT, AL357500.1,
UFM1, ANKMY1, H4C8, ENSG00000224647, ACSL1, PIGT, ME2, SLC15A4, DYNC2LI1, FMNL3, IL17RD, COG8, TMEM205, TEAD2, LINC00881, DSG2, MIR4482, WASHC5-AS1, SRP19, ALKBH5, IRGQ, ENSG00000225795, XTBD1, ENSG00000262633, RN7SKP258,
ROM1, H1-3, ECM2, ANKRD6, HTR5A, ENSG00000268015, HCCS-DT, LMCD1, MIR3188, ITPRIPL2, PACC1, RHPN2, PLPPR2, ENSG00000279048, EP400, LOC105370947, MGAT4B, JMJD1C-AS1, MAK16, ENSG00000264714, CYP4V2, SEC61G, ATP6AP1, ENSG00000257488, ENSG00000279656,
IL6R-AS1, TFB2M, CKS2, MIER2, ZSCAN2, ALKBH7, RNU6-647P, MNS1, AMIGO1, PIK3AP1, TRRAP, MIMT1, HOXC6, GPSM1, EPS15, SSTR5-AS1, TNNT2, ZNF236-DT, ENSG00000215158, METTL6, GAS6, COPS3, GMIP, MAP3K14, HPCA,
CSE1L-DT, SLC39A7, CTTN, ENSG00000258777, ING1, LMO4, KRT7-AS, TMEM150A, RPS6KA5, PATL1, SRM, SGTA, CDKN2C, FOXN3-AS1, CHCHD2P1, MAP4, PDHB, RNY4P34, SOCS3, FAM20C, FBXL4, FSIP1, KDM2A, ENSG00000230555, ENSG00000243479,
ENSG00000253623, MBOAT2, BRINP3, SEPSECS, ENSG00000228027, SFXN3, KPNA6, SNORA64, ZNF691, CLDN20, RN7SL408P, ENSG00000250061, LDHB, UBE2A, TUT4, LINC01465, TONSL, ICAM4, PIP4K2C, AL359878.1, RAD52, GCC2, MSI2, MSC, S1PR2,
SMOX, TEX52, CDC16, UACA, ZNF337, DELE1, AC025752.1, CAMK1, SNORA7B, ILF2, PDLIM4, KDM6B, USF3, DNAJB14, ZNF250, ZNF74, ENSG00000237092, CENPO, COCH, LENEP, COMTD1, ENSG00000267144, PHLDB1, HK2-DT, LOC645967,
ENSG00000260093, AGPS-DT, ENSG00000229559, PPM1H, ACTR3-AS1, RAD51C, POLG, RAB2B, CSPG5, SUCLA2-AS1, MIR4449, RNU2-2, AC108693.2, C8orf33, AC004982.1, AC010319.3, FMC1, ILF3-DT, TMEM269, AL050343.3, RNU6-1157P, ENSG00000186369, PCGF3-AS1, CINP, ENSG00000253172,
CCDC87, AL078581.2, SUV39H2, LTN1, ANAPC11, KHDC1, ENSG00000260622, SCAND3, TEF, CTSC, TANC1, ENSG00000232065, NPLOC4, ENSG00000267750, HMGB3P10, FBXO8, SNORD111, TMEM222, EPHB6, MTIF3, MIR196A2, STAT3, ZDHHC18, PLXNB1, RNASEK-C17orf49,
RAET1K, ZKSCAN2, ENSG00000250129, SLC16A1, TRPC6P3, ENSG00000232482, AC106791.2, ZFP91, LINC02226, ENSG00000279742, COL19A1, MIR659, DLGAP4, C1orf50-AS1, AC025370.1, ENSG00000261882, LOC100419318, ENSG00000251461, ZFYVE16, EMBP1, ENSG00000215221, SLC16A9, PACRGL, NUP43, RPS5,
ENSG00000261147, LDOC1, PBRM1, AC106028.2, ERCC6L, ENSG00000242314, VPS13C, MRPS31P5, LIAT1, EDEM1, SLC25A18, GSG1L2, CDK18, COL25A1, C2CD2, ENSG00000234685, ENSG00000279212, INTS9, MSI1, AL731577.2, MIR4252, MN1, CWF19L2, AC018904.2, AURKA,
AL022313.2, CKLF, IRAK4, NPY6R, MCUB, NTF3, PMEPA1, SMIM2-AS1, RLF, ARMCX1, AC135178.4, RNA5SP74, AC069280.1, L34079.2, ENSG00000232445, HAUS5-DT, ASXL2, USP2-AS1, PNO1, LINC01756, GTF2H4, AC026585.1, TTLL13, RAB14, BANP,
ADGRA3, WDR64, CD274, KLF10, SEPTIN9, LINC02210-CRHR1, PRIM2, PNCK, LINC00324, PKNOX1, ARHGDIG, RASGRF1, KCNMA1, LOC285638, AMY2B, AC004852.2, HBS1L, ANKRD40, WSB1, DPH6-DT, SLF2, RN7SL459P, BBS5, 7SK, AC020922.4,
PKP4-AS1, SNX8, MYD88, SOCS4, CNIH1, CNOT12, POLA2, ENSG00000256482, MYL12-AS1, ENSG00000220960, ENSG00000217801, ZNF391, COIL, ENSG00000233703, MT-ATP6, MTND4P9, ANKRD50, AC002553.2, THBS3-AS1, HSD11B1L, SRP72, ENSG00000228709, SOX6, IGLV11-55, LOC105379350,
ENSG00000245910, ENSG00000279227, HEXB, AC026320.1, ZNF670, SMARCAD1, DYNLT2, YPEL1, ARSA, FMN2, TRIM62, EIF2A, DAGLA, OR8K1, LOC124904582, ENSG00000248235, ENSG00000176043, RPL10P4, RNU6-1035P, PPP1R35-AS1, C1orf74, LCMT2, DDX1, AC008280.3, AL139142.1,
RIF1, AHCY, NRSN2, RAB30-DT, BAZ1A-AS1, GLUL, CEBPG, BISPR, TIMM17B, KPNB1, GALP, STPG1, MINPP1, ENSG00000268107, SERINC4, AC005523.2, ENSG00000229086, CTNNB1, FARS2-AS1, SLC26A10P, SIVA1, TMEM268, PPME1, TENM4, RPP40,
TEX19, ENSG00000259474, ENSG00000245750, ANKAR, AL355803.1, AC024579.1, TMEM132C, KIF9, POGK, ENSG00000273004, LOC105372321, ECT2, IFNA20P, TRAV9-2, ENSG00000226767, ENSG00000181222, KIAA1217, FBXO48, MECP2, WDR4, PARM1-AS1, KANSL2, YME1L1, ENSG00000225216, BCAP31,
ANXA5, LINC02175, PRR3, ENSG00000278993, C10orf95, UBAC2-AS1, LOC102723413, ABCD1, FAM157A, LINC01480, NFIL3, ENSG00000205056, DUSP18, SSTR5, ENSG00000257818, ESF1, ENSG00000259319, FAM174B, MT-ND2, CCDC14, VSIG10, ATL3, SLC20A2, UBL7-DT, BCL9L,
AL121890.4, PGF, AC089999.1, ENSG00000267059, RNU4-1, PLCB4, ENSG00000250634, CYP2T1P, ATXN1, IL9R, SYNE3-AS1, TSPAN18, SNORD4A, MRPL2, ENSG00000267340, PRCC, NR6A1, TLK2, NMNAT3, NLGN4Y, SH3BP1, VDAC2, CIDEB, JAG2, ENSG00000239899,
ENSG00000279087, PLEKHM1, ENSG00000278013, PAQR9, PI4K2B, PHLDA3, ENSG00000203546, ENSG00000279708, LINC01707, SNX17, ENSG00000280408, NXNL1, GBA1LP, LINC01448, SNORA13, ENSG00000267395, VAMP3, KRR1, CCNL1, DISC1, FLJ33534, ENSG00000226133, HDAC11-AS1, MGST2, ENSG00000258689,
CIMAP3, TRHDE, POLR2I, BST1, GNB2, FHL1P1, STX1A, HAO2, NBPF1, RN7SL341P, SLC9A8, CPNE8, ENSG00000260443, MCOLN2, CYB5R2, RPRML, TWF2, COL1A2, CCDC163, HNRNPA3, AC114316.1, MASCRNA, RIC1, ZNF525, GGA3,
DALRD3, LINC02909, FAM222A-AS1, PI4KB, AL049840.3, NDUFB5, SORL1, MTERF2, SPAG5, DNAJC10, ARRDC1-AS1, CHILL1, IPPK, ZNF600, GRAMD2A, MHENCR, RSPO2, ADAT2, NUBPL, ICAM2, N4BP1, ZC3H12A, CALCA, UROD, SMIM5,
ERVE-5, RPS12P12, AC006116.9, ENSG00000275559, CHEK1, SNORA4, DIS3, PRSS27, AASDH, MTCO3P21, EFTUD2, ZNF134, LMBRD2, AVPI1, ENSG00000230084, ANKRD13C-DT, PCLAF, AL162412.1, IL11, PDCD2, TBXA2R, ENSG00000229473, AC243547.2, TRAJ26, HACL1,
TFCP2, ENSG00000261647, DAP-DT, MANBAL, NOL7, PALS2, BMP1, RNU6-1257P, TMEFF1, ZFYVE21, SNORA62, RAB3A, RNF8, AC019197.1, KEL, DRC10, PPIH, MRPL12, ENSG00000267321, LINC02166, QNG1, SNHG29, MRPL32, PER2, FTL,
CFAP91, PET100, ZDHHC21, UBA6-DT, ATAD5, GLI2, MIR5089, AL096701.3, ANKRD17-DT, SCARNA17, ENSG00000280057, AUNIP, ARSD-AS1, ZNF84, FANCL, CPSF6, NEDD8-MDP1, FAM241B, AGRN, GATC, CCPG1, AC131934.1, SEC23IP, LRGUK, AL033504.1,
TMEM116, RPP14, WDR11-DT, ZSCAN9, ARMC8, ADAMTS6, FAXDC2, AL158151.3, RNF121, LOC105376588, ZMPSTE24, UBE3C, WNT11, ZNF703, DCDC1, HVCN1, AC127002.2, ERC2, AL049597.2, EIF6, ZNF121, STIP1, LOC124902860, POLR3A, AC087392.5,
IL33, WWC3, ENSG00000249679, RN7SKP16, VXN, DNASE1L2, CAV2, SLFNL1, PHLDA1, P4HA1, PSMA4, GMEB1, ZNF75A, HS3ST5, AC079305.3, HERPUD1, MED4, TPI1P2, CCT6B, CDKN1B, ENSG00000261485, ALDH3B1, RNU6-563P, TNRC6A, PORCN-DT,
USP40, ENSG00000219027, ZNF521, LLPH-DT, AL592301.1, GTF3C2, TANC2, RASL11A, ENSG00000199815, SCIN, LINC02772, SRD5A3-AS1, PLAA, STXBP5, MRPL16, HRAS, CHCHD3, AC006033.2, ENSG00000225398, ZNF473-AS1, GHR, FAM13B, SLC27A1, FLNC-AS1, SLC35G1,
ZNHIT1, TENT4A, FIRRM, ARMCX5-GPRASP2, AL049747.1, ZDHHC22, ABLIM1, AC025271.4, ASCC3, ENSG00000258529, NOTUM, AC116035.1, CRYL1, RPL36AL, AC002550.1, ATAT1, CGREF1, ENSG00000258552, FAM107B, AC004233.3, ANXA2, HDHD5, PKMYT1, AKAIN1, MPZL2,
PM20D2, SNORD45A, GRM6, AANAT, RCOR1, AP002518.2, ETFDH, ENSG00000225981, TMUB2, ENSG00000235298, PSORS1C1, ARRB2, ENSG00000280987, PLEKHO1, NFKB1, SCML1, LOC730668, ENSG00000243501, POLRMT, AC245140.2, BLTP3A, AL157937.1, PGP, ATP6V1G2-DDX39B, ATP5MC1,
AL138762.1, COMMD8, ZNF770, HMGCL, ENSG00000257345, COG2, PMS2P12, COL11A1, GAB1, TMEM141, SENP5, LOC100418723, HTR2A, KHDC4, HTATIP2, COX14, INVS, AC024603.1, RNU6-391P, ENSG00000254449, ENSG00000263884, LOC105377672, AC019103.1, ENSG00000196951, NEK1,
ATP7B, MIR3199-1, CHN2, ENSG00000279684, ISM2, IGLV1-51, CDC20-DT, ENSG00000247199, ENSG00000214796, DNM2, AL121999.1, SNORD27, ENSG00000243538, PTGR2, OPA1, ZNF93, AL391069.3, ABCD2, PGLS-DT, AC079949.2, SNHG3, KIF5C, TOR1AIP2, IFT88, HGD,
MIR1915HG, NIPSNAP3A, AL049629.1, RNF212B, ENSG00000255139, ENSG00000275944, FRMD4B, SMIM13, ENSG00000267699, MIR188, MT-TI, LOC101929470, IER5, RIN2, ENSG00000239569, RN7SL672P, MED28P6, MIR600HG, C18orf32, RN7SKP75, ASMER1, SNORD61, ZFYVE26, AC092431.1, RFC1,
YBX2, ENSG00000274051, CDAN1, AL354977.2, AC100778.1, SLC25A33, ENSG00000253801, SLC4A11, AC096992.2, INPP5A, BANF1, BCS1L, RASL10A, AL731575.1, UQCRC1, RNU6-834P, E2F5, PRSS30P, RBM22, REXO2, ENSG00000258752, PRDX1, ENSG00000257777, SMIM29, MSL2,
TSNAX-DT, ENSG00000250437, POTEA, PTAR1, AC044849.1, TTC5, PSTK, TMEM167B, AC027796.1, MAP4K4, DOHH, NFYA, ENSG00000267512, TMPRSS11F, FAM133B, TSPAN15, RIDA, AC013403.2, WDR74, DGKA, CAMKV, CIDECP1, RFESD, MYO1B, ST7L,
GRB2, AC009166.1, SEPTIN5, PEX2, GTF2F1, AL161421.1, DMPK, BMS1P4-AGAP5, IQCC, ATP6V1C1, MEN1, AP1S3, PPARGC1B, CLCN3P1, CCNB2, MFAP1, COL4A5, NFS1, ENSG00000251550, APOL6, CHGA, PJVK, LINC01018, ENSG00000255155, CCDC191,
NEXMIF, LIN28B, KXD1, OXR1, NSL1, FCGRT, CYLD, ZNF584, PELO-AS1, OXTR, XRCC3, ENSG00000267827, SSX5, OTOP2, CDC5L, CHMP4A, TMEM250, AL136987.1, FAM149DP, RPL23AP77, ATP6V1G2, LYL1, CC2D1B, CEP55, POLR1A,
PABPC4, FOXO4, ALDH7A1, ENSG00000256450, DNAAF9, RNF216, MRPL35P2, RPS20P25, ENSG00000276058, SPAST, RAB8A, CLIP4, LOC105371735, STARD3, AL137784.2, LRRC8C-DT, SNX7, SCN7A, TOX4, MED9, CRAMP1, AC020558.1, AC009034.1, TIMM8B, SPECC1,
LOC124900361, LOC105371773, ATP6V0C, SYTL2, DACH2, MFSD6, HOXD13, AC022778.1, ADNP, PSMD7-DT, CCDC39-AS1, EIF2B4, AFG2B, MIR3147, NEFM, ZNF518A, ENSG00000225156, PPP1R12B, BCL2L2-PABPN1, CD226, CRYBB2P1, EIF4A3, RAB11FIP5, PPIAP63, AL050327.1,
GPR137C, CSMD3, ENSG00000272645, MGA, PGLS, RSPRY1, ENSG00000279453, BCAS3, FBXO16, CTNND2, SCARB1, NECTIN1, DYNC1LI1, WFIKKN2, GPLD1, CRIM1, AL592430.1, USP15, ENSG00000264914, ERCC6L2-AS1, ISCU, DENND1C, FAM193B, ZNF367, KLKP1,
ENSG00000255439, ENSG00000267360, ZNF295-AS1, SNORA56, SHTN1, EHBP1-AS1, AC117465.1, SLC7A13, ENSG00000233058, DBNDD2, MORN4, ANXA7, ITPRID2, WDR72, SLC37A3, LRRC14, AP005899.1, HOXA13, DCLRE1B, DLX6, PLAGL2, ASTE1, OBSL1, HSPA1A, ELN,
JMJD6, DTL, DDX23, TRMT10A, UBTD2, VPS41, UXT, SLC12A2-DT, S100A11, ENSG00000283472, AHSA2P, POLN, AC015712.1, ENSG00000236244, KBTBD11-AS1, TRIM16L, ENSG00000243024, RN7SL146P, ENSG00000215838, LOC100505774, DCAF11, DENND5B, GNL1, AC024560.1, DSC3,
KLHDC9, DAPK1, SPIRE1, PDE11A, LINC00189, RPS6KB1, LOC124905134, NDUFB7, CCDC127, AC005696.2, IFT22, CCNT1, PIK3CA, ABCC1, WAPL-DT, LUZP1, TMPRSS13, GPATCH2L, IMMP1L, ZNF562, CCNB1, USP6, POLE2, PTPRG-AS1, ENSG00000245468,
SPCS1, OAZ2, NHLRC3, ENSG00000267280, ENSG00000263252, RNU6-626P, SPART-AS1, CHRNB4, SLC25A17, SRA1, NSD2, TSC22D1, SIGMAR1, CLEC16A, LOC105379327, ABCA15P, BICD1, TMEM272, ENSG00000237797, AC022509.3, ENSG00000281348, AC010422.2, UMAD1, BOD1, ST7-AS1,
JMJD1C, PHC1, AL390816.2, TRMT11, RNU7-156P, AC007952.4, RPSAP52, ENSG00000279362, LINC00310, RNA5SP179, PROX1-AS1, AL162231.2, RNA5SP44, PAAF1, HIRIP3, WIPI2, ALOX5, ANKDD1A, GUSBP2, CCDC125, AC067751.1, GATAD2A, SLC35D4, IFRD1, UPF2,
KCNT2, TMEM51-AS1, LOC124901526, TMEM254, ENSG00000259522, PPM1N, RACGAP1, RBM47, LINC01623, OR5F1, CD151, TBC1D31, RNA5SP382, COA6, CFAP57, ENSG00000259675, RP1L1, ZNF181, DFFA, PDP2, ENSG00000213486, OTX2, LILRA1, MBD6, TTLL4,
CCND2, AC005786.2, AC254633.1, PEBP4, AP001107.3, ASPHD1, ZNF419, ADAT1, AP3D1, ENSG00000272894, PLOD1, TRABD, AL353813.1, LOC102724023, ZGLP1, AC010761.5, SNORD14C, AL359636.1, NR4A3, STK3, TIGD6, AP000842.1, TBC1D9, ENSG00000267268, DYNC2I1,
GGT7, ENSG00000233720, ENSG00000176700, CFL1P1, CPD, ENSG00000256943, PCDHB15, PDZRN3, CLK3, HLA-F-AS1, CCDC85B, MIR1253, SLC41A1, AC079352.1, AL354811.1, KCNG1, ENSG00000225806, CYP2W1, ANP32E, MT-RNR1, ASCC1, RNU6-1304P, ERP29, AC104506.1, OTUD6B,
AC025437.1, RNF187, ENSG00000280554, AL355526.1, SCRN2, LINC01450, ENSG00000278957, PHETA1, SMG9, KRT18P7, NDNF, FNDC5, RPLP0P10, MCM8, AP000317.1, RNU1-1, PLXNA3, ARHGEF10L, VIM-AS1, AC107905.1, S100Z, FA2H, ZKSCAN7P1, EPHB4, TBL1X,
PDE1C, CCNA2, ENSG00000271949, SNRNP40, DFFB, GSTK1, DDX59, AC022211.1, MINDY3, SMCR8, THRA, AC093766.1, AP001372.1, BPNT2, SPATS2L, MAT2B, SMG8, RNF145, CDK5, GAL3ST1, LNCATV, MAPRE1P3, TRPM3, ENSG00000280266, SEPTIN8,
ANGPTL4, LEMD3, PDGFA, AL591686.1, AC087239.1, TRAJ55, DHX40, CPED1, ENSG00000225880, PRKAA2, NDFIP2-AS1, SIX2, TGIF1, TSPYL2, SON, NELFA, ENSG00000272384, FAHD1, G3BP2, AC005277.1, LINC02652, NTM, ENSG00000235214, EMP2, DDX54,
ENSG00000256100, AMZ2, SAMD12, HOOK2, SLC26A2, CBLL1-AS1, WDR17, ZNF628, PTPRN, ENSG00000279431, ENSG00000236115, ANXA11, LINC00951, MIR3190, GPR62, YIF1B, TRIM47, TADA1, OPN3, OGFRL1, ENSG00000279132, SNRNP200, WDR93, RCC2-AS1, ACAA1,
GLMP, SNX29P2, BCL6, AIP, MNX1, AC118553.1, FRYL, ZNF711, SLC25A6, REXO5, PDE6G, ENSG00000262651, AC010719.1, NBPF19, KDSR, FCHSD2, RN7SKP158, ENSG00000277977, SLC35A1, NCOA2, KRTAP2-4, ENSG00000268336, BOC, LTBP2, B4GAT1,
ENSG00000249846, LINC01833, AL031670.1, ENSG00000237854, FGFBP3-AS1, WBP1, AL137804.1, AC104472.1, ZMYM3, ISM1, ENSG00000232022, RNU6-7, GLB1L, TNFRSF6B, ARL2-SNX15, ENSG00000220483, FBXO3, CARMIL2P1, PSMG4, AL136501.1, TAX1BP3, ENSG00000226314, H3P9, CMTM6, LUC7L2,
RN7SL176P, H2BC18, MERTK, CHURC1, AC104985.1, RAI1-AS1, ENSG00000278236, MOCS2, KDM5D, ENSG00000272455, ARHGAP15, MRPS35, DOCK11, KIAA0753, PIGP, AC103724.3, CORO2B, RGR, LINC-PINT, AC125613.1, CDK14, LOC124904974, COP1, CHML, SLC35B4,
SPMIP8, PRR12, NEAT1, LMBRD1, ENSG00000266202, FHL2, ZNF286B, ZNF143, PRC1, ENSG00000280046, WDFY3-AS2, ZNF57, AC048387.1, TRIM3, CRISPLD1, LINC02906, SUDS3, ZSWIM8-AS1, DPH2, FOXP4-AS1, AL133551.1, ENSG00000228274, UBXN2B, UQCC4, SUSD1,
ENSG00000271192, ENSG00000259280, ENSG00000267740, GGNBP2, AC022613.2, MPC1, SAP18, PXMP4, TRIM37, ELOVL1, INPPL1, VN1R13P, ADPRS, LINC01036, AC114546.2, PDLIM7, CYSLTR1, TRNT1, ENSG00000248138, LOC100288123, RPL41, ENSG00000264860, RN7SKP204, FANCE, PPP1R8,
APAF1, IFFO2, KDM5B, APOBEC3D, AC007881.3, ENSG00000229345, ENSG00000280836, MAP3K10, PPWD1, PXN-AS1, FANCA, SYNJ1, RAB31, LOC124901582, ZNF841, FAM222A, UBE2K, TENT5C, CCR10, ENSG00000224786, SNORA30B, OVCA2, PALM, EPS8L1, UBE2E2,
AC079684.1, LINC01699, AC096536.2, TUBB2A, DNM1L, MTCO3P44, GPC4, ENSG00000280128, IFI16, ENSG00000255427, NFKBIE, DSP-AS1, ENSG00000232504, RASD2, C11orf98, YJU2, PYCR1, SYT17, CEND1, PUS7, ENSG00000250592, CUL1, KCNAB1, SMG1P5, SAMD5,
ARMH1, TK2, ENSG00000270775, LOC101926907, PIK3IP1, PPP5D1P, ENSG00000255396, SAP30L-AS1, LIPT1, ENSG00000214439, EPM2AIP1, ENSG00000258288, AC244517.4, SLC35F2, KLHDC1, GLRA1, ZNF766, NFE2L1, METTL27, TAGLN2, RNU6-566P, CLN5, CCDC97, ARHGEF39, GBE1,
SND1, LINC02029, ENSG00000234683, NCAPD2, CPEB1, AC012615.5, RBMXL1, SUPT4H1, COPS2, AC073530.1, RRP1, ENSG00000258626, AC020663.3, TENT5A, HMX3, ENSG00000224897, ENSG00000230658, MIR933, RNU6-84P, EYA1, CABCOCO1, MLYCD, MIR4466, ZNF574, SREK1,
COL5A2, BDNF-AS, HARS1, AL021707.8, ZNF862, PPM1L, NAGPA, ULK1, AP2A1, PLLP, FBF1, AL009181.1, CSMD1, SLAIN2, AKR1A1, EFHC1, AC126763.1, SYPL2, ZFP69B, DCXR-DT, TMEM161B-DT, TRIP13, ERBIN, TMEM53, SEMA3G,
LAGE3, LZTS1, CYTH2, IRAG1, NRXN3, KCNMA1-AS1, DENND4C, MYEF2, ZNF320, CIMAP1C, NREP, DERA, AC013652.2, COX15, ALG13, KBTBD3, MTCL1, AL157813.1, CALCOCO1, GLIDR, CAPN5, AL691432.2, RITA1, CA14, RNA5SP43,
ORMDL2, LOC124900469, ZNF724, INTS3, CCDC137P1, RHOG, BMP7, RPL17P30, NUCKS1, ENSG00000223935, GRK7, GZF1, LOC105372165, NDUFS1, AP003064.1, ENSG00000259753, LINC02018, FBXW5, BNIP1, ARID4B, ARID5A, SNORA71D, ENSG00000133961, BBS10, MYRFL,
ENSG00000279594, MEMO1, VCPKMT, AC010894.3, ENSG00000237453, PRKAR1A, EXPH5, PUSL1, AC011466.1, ARHGAP1, DGKG, AC005540.1, S100A4, MPP7, LYAR, LMBR1, POLL, AC009950.1, CS, BRICD5, LARGE1-AS1, PROSER3, SAXO2, MIR3160-1, DPP9,
KIAA0825, LGR4, TMEM67, NUP58, AP006623.1, SEC63, SLC25A25, LINC01778, RNASEH1-DT, RNU1-67P, PEX12, POU2F2, CPLANE1, MIR574, SCD, LTK, UBP1, ARFIP2, TTYH2, LITAF, RNU6-650P, ZNF625, ERCC6, MIR4428, MAN1A2,
MYL12A, IFNAR1, BDP1, SNX5, CHID1, C10orf95-AS1, NAB1, RN7SL153P, UCHL1, SNORA33, NVL, OXSR1, COL2A1, ZNF738, ENSG00000283245, INPP5B, AP005482.2, GAPVD1, ADRA1B, ENSG00000234476, AL355095.1, FAM110B, RPS27L, CLASP1, ZC3H13,
AC008443.3, AL020997.2, APRT, ATP5MC2, LINC01635, NOL9, HSP90AB1, BMPR1A, ENSG00000233806, GTF2A1-AS1, SRSF8, ENSG00000275406, SLC35B3, SLC35H1, CIB1, ST13, RPF2, ENSG00000202260, VPS13D, ZNF833P, TSPOAP1-AS1, INTS5, SEC62, ANAPC15, EEIG1,
ENSG00000251298, ZNF529-AS1, ZNF169, ENSG00000158169, EHMT1, AC006483.2, ENSG00000259316, CDKN2D, AC006238.1, IPO4, ATG13, DUSP10, ENSG00000275387, FAM86JP, ECHDC3, SCN5A, FUT1, PCSK5, WWC2-AS1, MSL1, PRPS1, C19orf44, GNAO1-DT, LINC02259, GON7,
AC139530.3, ENSG00000268149, NPHP3, EMC9, NDUFB3, ENSG00000238150, COA1, FAS, AC099343.2, NBEA, ECI2, PPRC1, ANKRD36C, MED10, TTC12-DT, MDP1, ENSG00000120341, ENSG00000257953, AL031289.1, KIFC3, RGMB, RSPH9, HABP4, CCN3, ENSG00000176124,
AC139530.1, RRAS2, MIR9-3HG, SNORA49, RAD21, PMCH, RPS25, RBPMS-AS1, ENSG00000230955, GSK3B, HIBADH, AC021188.1, ENSG00000280067, RNU6-941P, ENSG00000197882, ENSG00000180071, MOCS2-DT, LOC100130268, AL359715.3, EXOC3, CXXC5, ENSG00000232630, RPS6KL1, NAP1L1, EMSY-DT,
LINC02352, ACACA, SF3B2, UHRF1, GAS2L1, UBE2Q2P13, SNAP47, LINC00240, ZNF483, AC091271.1, TMUB1, ABCB10, IL10RB, ENSG00000258957, SH3GL3, NDFIP1, MARK2, PCDHA4, ZNF66, ZNF790, TBC1D22A, LINC01322, EVA1CP6, ENSG00000271109, PURA,
TMEM102, GLIPR1L1, DENND6A-DT, AC091544.7, ENSG00000280778, NKTR, PXDC1, ENSG00000240960, ENSG00000206120, LOC124904917, PROKR1, LRRC58, ENSG00000246982, NUMA1-AS1, EMX2OS, MUL1, DNAJC4, AC004771.4, SWT1, GRHPR, ASF1A, AL592211.1, KCNQ4, C10orf88, SLC39A3,
CRX, RNA5SP532, FOSL1, ENSG00000236378, PLAAT1, ENSG00000213126, ENSG00000225513, ENSG00000269968, SYCE2, ENSG00000265061, TMEM14B, KIRREL2, MVP, AFDN, ENSG00000224497, RPL32P25, KRCC1, SCOC, ATL1, RNU6-925P, ZBTB25, RNF32, VTN, SLC38A2-AS1, ENSG00000280269,
TRNP1, AP003096.1, TPRG1L, FIZ1, PRR7, ZNF274, MTOR, JMY, PLCG1-AS1, TMEM175, NPPA, ENSG00000276087, TP53TG5, LINC02577, CLDN6, DDX18, AC096588.1, ENSG00000274919, IPO5, ZNF45, SFXN1, MYO18A, SDCCAG8, LOC100289479, SAMD9,
AC140725.1, HYAL1, MRNIP, FUOM, PEX6, DDX27, HNF4G, BCL2, PTPN7, PRKCQ-AS1, POMK, RNU6-306P, KNL1, AL583810.3, CFAP61, AC012676.3, POC5, DDIT4-AS1, ATP1B2, CNN2, AP000692.2, RABEP1, ANKRD49, ENSG00000267239, AC104435.2,
MTATP6P16, LRIF1, RPE, AC118755.1, ENSG00000267765, ENSG00000205414, CTTNBP2NL, ORAI1, JADE3, NAA40, ANKRD31, CAMSAP1, MAGEE1, ENSG00000270282, AL590133.1, PYURF, SCUBE1, ENSG00000231579, PPP4R4, ELMO1, RALGAPA2, TBC1D15, TDRKH, ENSG00000249216, ENSG00000214289,
AC087588.2, SPEG, DDX39B-AS1, ENSG00000223734, AC024361.1, ENSG00000064489, CRYGS, ASB13, TMEM160, PRRT1, POLR2G, LOC105373888, ENSG00000258487, NPL, MIGA2, ENSG00000250244, MAN2B2, SHROOM2, SEPTIN7P13, RASGRP3, AC211433.2, ENPP3, VLDLR, ENSG00000226478, RNU7-88P,
SPACA9, PPP1R14B, AC015813.4, ENSG00000196656, AC015908.4, OXLD1, JARID2, AL137009.1, ENSG00000258645, ECSIT, FGFBP3, AFAP1L1, ENSG00000226519, KCNQ5, LARGE1, CCNJ, AL161729.1, YES1, TIGIT, H2AC7, PREP, ANKRD13C, GPN2, RPL27A, SRSF10,
VAMP4, SSBP1, TIMM13, KCNIP2-AS1, CABP1, CTBP1-DT, AGBL3, AC133550.2, AL121672.1, JADE1, ENSG00000280331, CACNA1G-AS1, KIAA1614, ENSG00000279819, AXIN1, RPS20, MGAT5B, PHLDA1-AS1, MMADHC, POLDIP2, ENTPD4, ENSG00000271428, SEPTIN6, BLTP1, PRMT7,
AC111182.1, ATP13A3, RPS21P5, LARGE2, FBXO34, ZNF496, ENSG00000231207, RHBDL3, RPS27A, SELENON, DIAPH1, TIMM17A, E2F8, TLCD4-RWDD3, H4C12, GRK6, DGKI, GRIN3B, MAP1LC3B, YAF2, ENSG00000228839, SFTPD, LSM12, PAM16, RPL23AP70,
ZFP36, AC090844.2, STAMBP, SLC9B1, DDC, MARCHF5, SPDYC, ENSG00000231294, AC105020.6, FAM218A, LUM, MPO, CENPQ, SZT2-AS1, ESAM, AL590787.1, MTARC2, SERPINH1, AR, MIR8075, ATPAF1, CANX, POLA1, KIAA0513, TTC19,
HDHD3, RBM27-POU4F3, NSUN2, PFDN2, PPP2R1B, RNU2-17P, ENSG00000237351, ENSG00000256566, UTS2B, RBMS2, CEP152, ENSG00000248821, PEX11A, TUBA4B, RN7SKP288, IL17B, PPEF1-AS1, N4BP2L1, RNVU1-18, CIROZ, ENSG00000228737, ENSG00000233836, NRXN2, SULF2, SNORD83B,
ENSG00000246323, ENSG00000272298, ENSG00000258539, RBM27, SLC22A5, MIR6892, NDST3, KCTD17, MED4-AS1, ENSG00000226149, BCDIN3D, TYK2, ENSG00000250698, AC091564.2, TMA16, ENSG00000237137, AC096649.1, ENSG00000249307, AC123595.2, SLC25A30, AL359711.2, ENSG00000231170, AC006115.1, TMX3, ECHS1,
AL356017.1, PSMD10, ENSG00000253477, AL023881.1, RAB3GAP2, LINC02944, AC090948.2, ENSG00000108516, TMEM237, ATF1, RMND1, PRKCI, RGS9, ZNF185, PHB1, MIR616, SNUPN, HCRTR2, CGB1, ENSG00000231747, SEC14L1, ZNF84-DT, BICRA, ENSG00000256742, NCSTN,
DENND4A, POU2F1, TEX30, CASQ1, TMEM177, ENSG00000234233, STUB1-DT, KANK3, CTNNA3, KRTAP10-11, NUMA1, ADCK1, DAPK2, PTCD2, CDRT15P3, SKA3, AKT1S1, QSER1, ALOX12B, ISOC1, CASC17, RBBP9, PITX3, MUS81, C3orf18,
C3orf86P, AC005154.4, DYNAPP2, EPB41, CREB3, MIR190B, HCG15, MRPL14, MIR6737, MTCP1, CNIH3, ENSG00000233971, NIPAL3, LUC7L3, RTN4IP1, AC100830.2, ZNF716, CFAP20DC-AS1, ENSG00000240524, F8, ZNF850, RN7SL847P, CYBA, CSRNP1, UFD1-AS1,
UTP18, CHMP1A, TCEANC, ENSG00000251184, NNT, C14orf132, PAQR9-AS1, METTL22, PTP4A2, PLSCR4, LINC02743, CCZ1B, ENSG00000260475, MYO5A, ERMARD, CCDC80, KIAA0408, PRKACA, GSPT2, TRMT9B, SRRM1, ENSG00000280152, FICD, LOC105372146, PRAME-AS,
CFAP52, GINS3, RPSAP11, JUNB, H2BC27P, AL445685.1, NOP2, PSMA2, MIR155HG, AC012181.2, ENSG00000182057, TMC1, AC090198.1, ENSG00000233482, FNBP1L, TNNI3, PABIR2, TIAM2, ENSG00000223508, EMX2, CIAO1, POU4F1, PLVAP, ENSG00000238132, ENSG00000231120,
IFITM1, AC005696.1, ZNF474-AS1, CFAP96, SUPV3L1, PMEL, ENSG00000188002, SDHAP3, SPARCL1, GRB14, FHIP1B, DDB1, MMP24OS, SLC47A1, ENSG00000268266, SLITRK5, ADGRL1, EIF3F, ELOVL4, RCN2, ENSG00000275688, AC004771.3, RBM18, PTPA, CDK7,
AC074212.1, HNRNPDL, CATSPER1, ENSG00000259288, ENSG00000253917, ZNF665, HSD17B8, KGD4, SF3A2, LIG3, TOMM70, LOC100310782, CYGB, EDC3, ARHGAP23, VAT1, CTCF, MTMR11, ISY1, PTMA, ENSG00000240050, CREB3L2, ENSG00000242816, TAS1R1, EGFLAM,
AL591030.1, CRPPA-AS1, RBFOX3, ENSG00000216331, DMXL2, HSD17B4, MIR378H, HMOX2, LRRC3B, GAB3, GTPBP8, RPL36AP17, AC022001.3, RTRAF, HMGN4, PDCD2L, RAB36, CCR7, RFX5, FGF13, SARAF, ITGB1BP1, PIP4P1, MYMX, KCNG4,
PMP22, ACACB, ZBED5-AS1, RPS8, PEMT, AL358473.1, ATF7, PGCKA1, PHLPP2, NETO1, ENSG00000248121, ZNF322, ZNF230-DT, AL355816.2, DHPS, IL13RA1, SLC25A21, RN7SL12P, ENSG00000271741, FTCDNL1, TMEM42, LINC02039, RPL7P17, RNF181, SLC12A6,
AL109614.1, PKN1, ZNF70, GPR68, HNRNPAB, ENSG00000262962, CFAP58, SLC9D1, AL160163.1, ODAD1, TP53I3, TMT1A, DRAM2, ENSG00000267269, ENSG00000213297, FLACC1, RCBTB2, CRIPTO, PPP2R1A, SETD1B, MPP3, RHOQ, ENSG00000115239, TSPAN17, MAFF,
BCL9, SORBS2-AS2, SSU72, NNMT, CHIC1, RP1, RFX1, ZNF586, TBC1D8-AS1, ENSG00000228236, HSPA8P3, UBA52, ENSG00000276805, FZD4-DT, TMEM147, ENSG00000228432, SSR4P1, CELF3, ZNF112, C1orf53, FUNDC2, ENSG00000272277, SLC66A1, ENSG00000271991, UFSP2,
QRICH1, ATXN2, INSIG1, PSME1, CDC42BPG, BPNT1, SPR, MAD2L2, ENSG00000263307, MRPL50, ENSG00000225205, ARF4, MTUS1, CLGN, AC092484.1, HNRNPA1P49, TSPAN1, SLC35F1, LRRC74B, ABHD17A, RAC3, ENSG00000235489, IQCH, ENSG00000262560, METTL4,
TRIM4, BLOC1S3, AC010139.1, CLN8-AS1, ZNF891, ELK1, DACH1, LRRC37A5P, AC087190.1, ENSG00000255400, LRRC37A17P, AL671710.1, ASB2, LOXL4, AP001160.2, ENSG00000230821, AL139099.1, FEM1C, SRSF4, FGFBP1, LILRA2, ENSG00000278952, ZNF432, LOC102723566, STRBP,
ENOPH1, SMAD6, HRH3, RABL2A, VAPA, BBS2, USF1, RPL36, C17orf58, DDAH1, NAB2, RPL37A, ENSG00000268364, SMIM19, CTDP1, ZKSCAN2-DT, ARHGEF2-AS2, PSMC3IP, AC145207.7, ART5, ECPAS, EPHB3, DNAJC21, DNAAF1, ZNF605,
ZSCAN5B, CPT1B, PDXDC2P-NPIPB14P, BTN3A3, FAAP20, CAND1, COG1, TRAJ19, ENSG00000238178, SAXO5, KRT10-AS1, PRORSD1P, GPX5, AC008897.2, BEND7, SCMH1, LDAF1, LINC00940, BAG1, BCKDHA, ACVR2B-AS1, SLC22A17, KIAA1191, FUBP3, RPS7P1,
H2BC6, LOC124904669, ENSG00000264813, MINDY2-DT, RNA5SP156, QPRT, LINC02432, RNF220, ERAP2, MIR301B, SH3GLB2, ACSM3, GBA1, NHSL3, KDM5C, CRYM, MED13, MSC-AS1, RN7SKP169, RPS18, CSNK2A2, RP9P, ZNF687, CCL27, ZCRB1,
FHIT, UGDH, CDC25C, RBM14-RBM4, FAM21EP, MRPS25, MC2R, MRTFB, ENSG00000263082, AC008894.1, RPL35A, ENSG00000175170, TMEM106A, ENSG00000279739, ENSG00000234964, ENSG00000237276, CCDC88B, GCC2-AS1, SCAF4, MIR137HG, ATOX1, PSMD3, STARD10, VTRNA1-3, VPS52

Factor: NEUROD1 (neuronal differentiation 1)
